PMC7500244-Table 4.xlsx-Sheet1-Table S4 Whether Or Not Of Those Core Genes Were Up-Regulated In The Respective Human Stem Cells
Homo sapiens, Enrichr library Rummagene signatures

Study: PMC7500244
Set type: gene sets mined from supplementary tables of open-access papers
Resource: https://rummagene.com/

Labelled up (20):
AFDN, BRCA1, CAMK1D, CDCA5, CDKL5, CHEK1, CMSS1, DEPDC1B, DSCC1, KBTBD8, MIS18BP1, PSMC3IP, RAB6B, RAD51AP1, RAD54B, RFFL, RPS6KA5, RPS6KA6, TLE4, TMEM170A
